Transcription factor: PROX2 (prospero homeobox 2)
Species: Homo sapiens
Database: ChEA3 tissue library, skin
Content: genes co-expressed with the factor in samples of this tissue

Co-expressed genes (300):
ZNF347, MED28P4, MTND5P28, RP5-1158E12.2, PYHIN5P, RPL19P18, APOC4, SPACA6, PGAM1P9, RXFP1, AKIRIN1P2, CFL1P1, DEFB109B, RP11-169L17.3, RP11-713C19.1, RP11-390P2.2, IL12RB1, CBFA2T2, ACTG1P18, RPS2P39, AC010095.6, PCDHGA1, MTO1, RPS3AP3, RPL7AP12,
SOCS5P4, RSPO2, RPS7P12, TNFSF14, RPL35AP31, RAX2, NIBAN3, AC007256.5, SPIB, ST18, RPL36P18, ZNF713, CABP4, CAGE1, RP5-1198O20.5, KLHL35, ADGRD2, MTND2P12, FAM86HP, HRH4, MTND2P38, DUTP6, GFOD2, RP11-177B4.1, RP11-6K23.1,
NCMAP, F2RL3, FBXW12, RPS26P8, MORN3, ATXN2, ZNF785, ARL11, NWD1, POLN, RP11-77H9.1, AL354828.1, LINC03042, CD22, RP11-373E16.1, GOLGA6L22, SLC19A3, PCDHGA8, STMND1, RP11-264F23.1, AP000349.1, AP000349.2, PRAM1, CA5A, SYNRG,
ZNF556, GTF2IRD2, DAND5, ZNF846, RPL7P17, DMC1, CTD-2554C21.2, CYP2B6, ROCK1, TMEM78, DNAJC2, PRSS2, TCEANC2, RP11-112N23.1, ALX3, RPL21P122, SCIMP, AGXT, C8orf34, AC110926.4, PHAF1, TYW5, SLC11A1, RASGRP3, ZNF383,
MYT1L, IRAK4, TMEM266, CTCFL, ZNF554, MRLN, AP4S1, GS1-124K5.2, NFU1P1, RPL7P41, ARID4A, FAM227A, SLC26A8, SH3GL1P2, SUPV3L1, RPS20P22, CTD-3236F5.1, CTC-281F24.3, NPFFR1, ZNF844, RP11-644F5.10, DACT3, AKAP5, TAS1R3, MTND4P30,
SLC35E3, FBXO24, RP11-386I23.1, TRIM73, TAS2R4, RBM22P2, FBXW10, ARMCX7P, MAPT, TRAF2, REN, ZNF791, AGBL3, H2BC19P, WDR83, PTGES3L, PLEKHD1, CTD-2521M24.4, ELOCP33, AQP6, ZNF774, CEP164P1, NOX5, ZNF345, ABHD1,
FAM185BP, C2orf81, PDZD7, SAG, RP11-624J6.2, SIGLEC11, SULT2A1, PTGR2, NSRP1, WDR97, LRTOMT, TLCD2, IYD, IGSF6, RP11-551L14.4, SPRYD4, CEP112, PDE6A, MEFV, ARL17B, SERPINA10, TSLIG3C, GALR1, LRCH3, CDK4P1,
L3MBTL1, LINC00674, BNIP3P37, MEIS3P1, RHOH, C5AR2, PHF20L1, LHX9, TRBJ2-2, GPR18, SCLY, PDE4C, PABIR3, ZBTB8B, ZNF558, GFI1B, RP11-29O6.2, HMGB1P8, C2orf92, KCNK3, ATRX, KIF6, MARK3P3, GSTT4, SYT5,
MPLKIP, RPL34P26, CLNK, NR1I3, RBSN, ODCP, CCDC192, WHAMMP3, GJC1, TMEM192, RSL24D1P8, USHBP1, ETF1P2, FCAR, CCDC30, ATP6V0D2, CNOT4, ZC3H12D, LGSN, CCNT2P1, NAAA, SLC14A2, FCRL2, RP11-483G21.3, LRRC37A9P,
A1BG, HCAR1, USP8, ZNF557, EIF5AP2, CATSPERG, SCAI, HINFP, RPSAP9, IZUMO1, TMEM106A, PKD1L2, SPMIP5, SSTR2, GUSBP3, ZNF793, LY9, DUXAP7, KIAA2012, RP11-270M14.1, CYP3A43, PCSK7, BCL2L15, DGKB, GPX1P2,
DBF4B, SH2D6, RPS26P47, ACBD7, FFAR2, RP11-214O14.1, RPL17P1, MSANTD1, UBE2Q2P2, TRBJ2-1, CASP16P, CMB9-22P13.1, DLEU1, AC156455.2, ZC3H8, CLVS1, PADI4, ZNF611, CREG2, SLAMF6, FRRS1L, SRGAP1, KLB, CDH18, CELA3B,
GP2, CTA-440B3.1, RP11-586D19.1, FLT3LG, SLC7A9, AC138645.1, SIGLEC10, RP11-307A17.2, ARID4B, MED15P9, FNBP1P1, ALDH1L1, RP11-266I3.1, SPATA21, VPS26AP1, PDCD6IPP2, CHST12, RP11-346I3.2, PTCHD1, LY6G5B, IGHVII-44-3, RPL37P3, RP11-566K19.12, MCF2L2, RP5-837I24.5
